Organism: Bos taurus
Source: Gene Ontology annotations
Aspect: biological process
Evidence codes: IBA biological aspect of ancestor; IEA electronic annotation; ISS sequence or structural similarity

Genes annotated directly (6):
- ALDH6A1 (aldehyde dehydrogenase 6 family member A1): involved in, IEA; IBA
- ACAD8 (acyl-CoA dehydrogenase family member 8): involved in, IEA
- LOC785193 (branched-chain-amino-acid aminotransferase, cytosolic-like): involved in, IBA
- BCAT2 (branched chain amino acid transaminase 2): involved in, IBA
- HIBADH (3-hydroxyisobutyrate dehydrogenase): involved in, ISS; IBA; IEA
- HIBCH (3-hydroxyisobutyryl-CoA hydrolase): involved in, IEA; IBA

GO term: L-valine catabolic process
The chemical reactions and pathways resulting in the breakdown of L-valine.
Identifier: GO:0006574
Synonyms: valine breakdown; valine catabolism; valine degradation
Parent terms: is a branched-chain amino acid catabolic process; is a proteinogenic amino acid catabolic process
